Organism: Homo sapiens
Source: Enrichr library PFOCR Pathways 2023
Set type: genes read from a pathway figure of a published paper
Resource: https://pfocr.wikipathways.org/

Genes (9):
GART, MTHFD1, AHCYL1, MTHFR, DHFR, MTR, DNMT3A, MTRR, TYMS

Gene set: PMC3742550 F3
Study: PMC3742550
